Organism: Homo sapiens
Source: ChEA3, ARCHS4 co-expression library
Content: the 300 genes whose expression follows the factor's most closely across public RNA-seq samples

Co-expressed genes (300):
MTCO2P8, RPS3AP35, ANKS1B, RPL7L1P5, WDR19, OR2AF1P, KIZ, ERCC6L, ZNF559-ZNF177, ZSCAN30, MED28P7, ZNF587, GOLGA4, OR4H6P, ZNF432, MPV17L, CDH18, ZNF891, SMG1, TIGD1, RPAP2, RPSAP23, AGO3, RPL29, ZNF562,
CLN5, CDH10, ZNF713, EIF5A, SMG1P1, REV3L, USP34, POU5F2, FRK, PCDHA4, MRPL12, ZNF665, ZBTB37, CFL1, RPL8, ZNF37A, VPS13B, FSIP2, SFT2D2, CFAP69, MIPOL1, CCDC144A, OLA1P3, PRPF19, SZT2,
CTDNEP1, ZNF793, ZNF264, NELFB, ATG2B, ZNF8, CAPNS1, KIAA1328, APH1A, ZNF37BP, ATP9B, ZNF442, GK5, ACOT11, ZBTB8B, INTU, ZNF417, CCDC125, TUT4, OAZ1, NPFFR1, ZNF431, ADAM32, KMT2C, CYP4F8,
BSG, NME2, SZRD1, ARF3, LHFPL5, AP2M1, BAZ2B, TRIM28, GOLGB1, TTC3, CCDC122, POLR2E, N4BP2L2, FOXL2NB, POLR2J3, BTF3, SNRPB, BIRC6, WTIP, ZNF737, FAM228B, MGA, ZNF814, NKTR, ZNF626,
ZNF774, GTF2IRD2, ZNF829, NFAT5, PTPA, RGPD5, TLCD2, AKAP9, HNRNPAB, WDPCP, PKD1L2, ZNF708, HCAR1, RAB1B, HDGF, TCF23, TRAF7, PCBP1, PPP5D1P, GABPB2, KRT18P6, FAM221A, ADAMTSL3, ANKRD36, BMS1P1,
ZNF320, ADGRD2, ABCA9, FER1L4, TERB1, RGPD6, TMEM212, ZNF674, U2AF2, NACC1, UBE2M, TCAF2, TKT, ODF2L, PHB1, CHD2, TVP23C, HTN1, NXNL2, PRMT1, RPL10A, ZNF382, FBXL20, RPS2, HYKK,
RPS10, HELB, SLC25A16, ZNF460, ZNF292, HERC4, ASTN2, CYC1, LPP, CROCCP3, RPS9, ZNF850, ZNF621, ZNF91, KLHL28, ASPA, DDHD1, OR7D2, EYS, AHCY, NPAP1, TUT7, CA5A, SLC60A2, USP5,
ZNF568, MORN3, ZNF486, SHPRH, RPS2P5, MDM4, GNAI3, ZNF675, GNB1, TMC2, GNB2, ZNF844, TUFM, CYP46A1, CALM3, MCF2L2, SPATA6L, BLOC1S6, ZNF969P, PHC3, CAPZB, NPHP3, LDHAL6CP, AKR1B15, PCSK7,
RPL18, ZNF667, KIR3DX1, SMG1P3, SLFN12L, TRIM73, NUGGC, ASB3, ORC4, PAAF1, DGKH, MBD5, CFLAR, TOR1AIP2, CCT7, ZNF605, SLC25A6, SPDYE16, SACK1F, EPPIN, AP4S1, RBM42, RNF187, MRPS17P1, RPL7A,
PCDHGA8, ZKSCAN1, CLCN2, MRPS34, PFN1, FNIP1, TSLIG3C, PRELID1, CCDC90B, RBM5, RNF167, BRWD1, ZNF557, RUFY2, RPL27, ATXN7L3, RILPL1, ZNF506, GPX4, UGGT2, TEX35, NEDD4, ZNF440, ZNF556, SRM,
SSRP1, TYW5, LRIG2, RPSA, GLIPR1L2, HMGN2P46, LINC02210, MACF1, PHB2, NPM3, CEACAM19, ZNF529, RAC1, SLC35A3, FER1L5, ACBD7, MGAT4B, ARL17A, ZDHHC15, TLE5, UBA52, TMEM266, PCDHGA6, CCDC30, GPR137C,
UBN2, ARHGDIA, TMEM105, ABCA6, IQCC, MOGAT3, HNRNPL, MDH2, LSM4, C1QBP, ASH1L, TPH2, DMXL1, BTBD2, ZNF528, NUCB1, EIF4H, MAZ, ZNF483, CABP4, RAB5C, RRN3P1, SULT1B1, RPS15, ZNF124

Transcription factor: ZNF841 (zinc finger protein 841)
